Sternal cleft
Homo sapiens, Enrichr library Rare Diseases AutoRIF ARCHS4 Predictions

Set type: genes associated with a disease
Resource: https://amp.pharm.mssm.edu/geneshot/

Genes (200):
ABCC1, ADA2, ADAM8, ADGRE2, AIF1, AMPD3, ANXA11, AP1B1, AP5B1, APH1A, APOBR, ARAP1, ARHGAP4, ARHGEF2, ARPC1B, ARRB2, BAK1, BCL3, BTK, C1QA, C5AR1, CAPG, CAPZB, CCT7, CD14,
CD163, CD68, CDC37, CFP, CHST11, CORO7, COTL1, CREG1, CSF1R, CSK, CTSB, CTSZ, CYBA, CYTH4, DCAF15, DIAPH1, DOK3, DPP7, EFHD2, EHBP1L1, EHD1, EIF3B, EIF3D, EIF4H, ELF4,
EMILIN2, ESYT1, ETF1, FCGRT, FERMT3, FHOD1, FLII, FMNL1, FTL, GAA, GATAD2A, GMIP, GNA15, GNAI2, GPR84, GPSM3, GPX1, GRAMD1A, GRK2, GRK6, GRN, HCK, HK3, HNRNPF, ICAM1,
IFI30, IL10RA, IMPDH1, IRF5, ISY1-RAB43, ITGAM, KLF16, LAPTM5, LGALS9, LILRB2, LILRB3, LILRB4, LRRC25, LRRC59, MACROH2A1, MAN2B1, MAPKAPK2, MAPKAPK3, MBOAT7, MED15, MGAT1, MMP9, MSN, MYD88, MYO1G,
MYO9B, NADK, NCF4, NCKAP1L, NINJ1, NPL, NRROS, NUCB1, OAZ1, OGFR, PARVG, PES1, PGD, PIK3R5, PILRA, PLAUR, PLCB2, PLEKHM2, PLEKHO2, PLXND1, PNPLA6, POLD1, PPIF, PPM1F, PPP1R18,
PPP6R1, PRKCD, PSAP, PTBP1, PTPN1, PTPN6, PYGL, RAB35, RAB5C, RAB7B, RCC2, RELB, RHOG, RIN3, RNASE1, RNF19B, RP11-343C2.11, RPS6KA1, RPS6KA4, SART1, SBNO2, SH3BP1, SHKBP1, SIGLEC1, SIGLEC9,
SIPA1, SIRPA, SLC15A3, SLC43A3, SPHK1, SPI1, SQOR, STAB1, STAT5A, STAT5B, STK40, STXBP2, SZRD1, TAGLN2, TALDO1, TBC1D2, TBXAS1, TCIRG1, TGFB1, THEMIS2, TICAM1, TKT, TMBIM1, TNFAIP2, TNFRSF1B,
TNFSF13, TNIP1, TOM1, TPD52L2, TPM3, TRABD, TRIM25, TRMT1, TSPO, TWF2, TYMP, TYROBP, U2AF2, UNC13D, UNC93B1, VAC14, VASP, VCP, VSIR, WAS, WDR1, XAB2, ZC3H12A, ZDHHC5, ZYX
